Organism: Homo sapiens
Source: Gene Ontology annotations
Aspect: biological process
Evidence codes: IBA biological aspect of ancestor; IMP mutant phenotype; NAS non-traceable author statement

Genes annotated directly (5):
- ICA1 (islet cell autoantigen 1): involved in, IBA
- ICA1L (islet cell autoantigen 1 like): involved in, IBA
- PICALM (phosphatidylinositol binding clathrin assembly protein): involved in, IMP (occurs in clathrin-coated pit; part of regulation of vesicle size) PMID:25898166
- SPG11 (SPG11 vesicle trafficking associated, spatacsin): involved in, NAS PMID:40175557
- ZFYVE26 (zinc finger FYVE-type containing 26): involved in, NAS PMID:40175557

Complexes and other annotated entities (1):
- Spastizin-spatacsin complex: involved in, NAS PMID:40175557

GO term: membrane bending
A membrane organization process resulting in the bending of a membrane.
Identifier: GO:0097753
Parent terms: is a membrane organization
